GO term: tetrapyrrole biosynthetic process
Species: Danio rerio
Database: Gene Ontology annotations
Description: The chemical reactions and pathways leading to the formation of tetrapyrroles, natural pigments containing four pyrrole rings joined by one-carbon units linking position 2 of one pyrrole ring to position 5 of the next.
Identifier: GO:0033014
Synonyms: tetrapyrrole anabolism; tetrapyrrole biosynthesis; tetrapyrrole formation; tetrapyrrole synthesis
Parent terms: is a biosynthetic process; is a tetrapyrrole metabolic process
Child terms with annotated genes: porphyrin-containing compound biosynthetic process (16)
Aspect: biological process
Evidence codes: IEA electronic annotation

Genes annotated directly (3):
- hmbsb (hydroxymethylbilane synthase, b): involved in, IEA
- alas2 (5'-aminolevulinate synthase 2): involved in, IEA
- hmbsa (hydroxymethylbilane synthase a): involved in, IEA

Further genes annotated to more specific terms (13):
slc22a5 cox15 slc25a39 ppox iba57 cox10 urod atp5if1b tmem14ca isca1 rsad1 flvcr1 atp5if1a
